# response to corticosteroid

Organism: Homo sapiens
Source: Harmonizome dataset GO Biological Process Annotations 2025
Set type: biological process
Association: gene-biological process associations from curated gene annotations
Measurement: association by literature curation

Any process that results in a change in state or activity of a cell or an organism (in terms of movement, secretion, enzyme production, gene expression, etc.) as a result of a corticosteroid hormone stimulus. A corticosteroid is a steroid hormone that is produced in the adrenal cortex. Corticosteroids are involved in a wide range of physiologic systems such as stress response, immune response and regulation of inflammation, carbohydrate metabolism, protein catabolism, blood electrolyte levels, and behavior. They include glucocorticoids and mineralocorticoids. (Gene Ontology, GO_0031960)

Genes (11):
- IL10 (interleukin 10)
- PDCD7 (programmed cell death 7)
- GHRHR (growth hormone releasing hormone receptor)
- SOX30 (SRY-box transcription factor 30)
- GOLT1A (golgi transport 1A)
- AKR1C3 (aldo-keto reductase family 1 member C3)
- ADAM9 (ADAM metallopeptidase domain 9)
- IL6 (interleukin 6)
- IL1RN (interleukin 1 receptor antagonist)
- CALCR (calcitonin receptor)
- TNF (tumor necrosis factor)

Link: http://amigo.geneontology.org/amigo/term/GO:0031960
